Disease: aortic atherosclerosis
Species: Xenopus laevis
Database: Alliance of Genome Resources disease annotations
Description: An atherosclerosis of the aorta.
Identifier: DOID:10230
Synonyms: atherosclerosis of aorta
Parent terms: is a atherosclerosis; is a aortic disease
Evidence codes: IEA electronic annotation

Associated genes (6):
- abca1.L (ATP binding cassette subfamily A member 1 L homeolog): marker via orthology, IEA based on ABCA1 (Hsa)
- abca1.S (ATP binding cassette subfamily A member 1 S homeolog): marker via orthology, IEA based on ABCA1 (Hsa)
- edn1.L (endothelin 1 L homeolog): implicated via orthology, IEA based on EDN1 (Hsa)
- edn1.S (endothelin 1 S homeolog): implicated via orthology, IEA based on EDN1 (Hsa)
- myocd.L (myocardin L homeolog): marker via orthology, IEA based on MYOCD (Hsa)
- myocd.S (myocardin S homeolog): marker via orthology, IEA based on MYOCD (Hsa)
